# BCL11A (BCL11 transcription factor A)

Organism: Homo sapiens
Source: ChEA3 tissue library, cervix
Content: genes co-expressed with the factor in samples of this tissue

Co-expressed genes (300):
CTSH, GM2A, PBDC1, CD74, AMPD3, ELF1, GSAP, DENND2D, APOL1, JAK2, SAMHD1, RPL26P31, RP11-215A21.2, ST3GAL6, BCL11B, KIAA0513, RP3-522P13.1, TTC39B, CORO1A, ZCCHC10, SIRPA, HLA-DPA1, POU2F2, DNAJB6, SUSD6,
ENAM, HLA-B, FNIP2, ANKRD12, MAFB, C1orf54, IL4I1, GLUL, PLGRKT, PAOX, SPP1, CSGALNACT2, IRF9, RGS12, LAPTM5, ZHX2, RP11-7F17.1, LGALS8, CNDP2, IFNAR1, APOBEC3D, NEDD4L, RIT1, NRIP3, RPL21P131,
RP11-48B14.1, CEACAM1, ZNF516, RP11-745O10.4, RP11-87C12.2, CHST9, RP1-182O16.1, CRTAM, AC009245.3, STEAP2, JAKMIP2, RP11-405L18.4, IL10RA, SHROOM4, ZNF438, CYBB, GZMB, CEP15, MILR1, ARHGAP18, TFEC, CTD-2301A4.3, CYP20A1, RPL35P2, SYTL1,
RPL32P34, APOL3, RP11-1072C15.1, STK17B, RP11-106M7.4, GVINP1, RPS27AP2, RP3-455J7.3, HLA-DRB4, CLDND1, ARID5A, RPL31P11, TLR2, NUMB, OPTN, SFR1, FGR, MTRNR2L13, CCR5, JCHAIN, FLT1, CLEC2D, ZNF366, PPP2R3C, SYK,
PHF11, PLTP, IL2RG, IRF2, LILRA2, TNFRSF1B, PIK3CG, DCSTAMP, SEC62, RAB8B, C1QB, LIMS1, MAML2, LAMTOR3, UPK1B, RASSF2, ARL8B, TLR5, SDCCAG8, ARFGAP3, CD163, SH3BGRL3, CD84, TMEM50B, TRPM4,
SH3BGRL, RP11-346I3.2, GMFB, RPS3AP49, FTH1P1, RPL24P2, XCL2, CWC22, RIN3, SNRPB2, ZNF880, NPC2, FCHO2, SGK3, RP11-179H18.5, RHBG, SH2B3, STAP2, SEC61G, ITGB2, MAN1C1, MYO9B, GZMH, CYTH4, TRIM22,
SIGLEC9, PIK3R1, DENND2A, SIRPG, ETV6, SIGLEC5, FCGRT, FOLR2, MYD88, ALDH8A1, RGS10, ZBTB18, SLC15A3, FCER1G, PARP11, FKBP15, NAGK, TYROBP, ZEB2, IL17A, TRAV8-6, C1QA, PRF1, DKK2, RP4-775C13.1,
TIPE2, MAP3K13, RPL36A-HNRNPH2, IMPG2, ITGAX, FCGR2C, TRAV4, IGLV2-34, RPL34P27, RP11-119F7.3, C2orf80, KGD4, TAPBP, CX3CL1, MORC3, TRIP11, STX12, SAMD9L, IGSF6, JAK3, MICALL1, P2RX7, SLAMF8, CCDC186, CD4,
RPL7P41, BST1, CCL22, PRRG4, CD300LB, RPL21P23, BTLA, AC092570.3, ABRACL, AMPH, RPL21P7, RPS6P20, TNFSF10, DHRS3, ANXA5, FTLP3, RP11-83M16.4, LYN, SLAMF7, CNOT6L, CSF1R, KCNJ2, RPL35P5, CHRNA6, AC091633.2,
PTPN22, DOCK2, HSP90AA5P, ESF1, LGALS2, RP11-314A20.1, SACK1F, LAMP3, POLR2K, EEF1GP5, RUBCN, SCP2, TRBV25-1, B2M, LRP12, CD40, RP5-859M6.1, AC090498.1, HLA-DRB3, DNAJB9, MRPS33, GTF2F2, PARVG, AHDC1, CD58,
CTD-2287O16.1, BLOC1S2, IGLVI-70, AC012454.4, ID2, C9orf85, SGPP2, FCRL1, CYP27A1, GBP2, RP11-190C22.1, IRF2BPL, ZPR1, NSRP1, CD52, RAP2B, HLA-DMA, ATP6V1B2, LPAR6, RPS6P25, APOE, DHRS7, TUT7, TAOK3, YPEL5,
RP11-144L1.8, QTMAN, PHACTR3, KLHL6, VPS35P1, IKZF1, THEMIS2, RP11-259P15.1, ACSS1, ALDH1L1, TMPRSS4, TNRC6C, FTH1P10, CLEC5A, CSRP3, FGD2, GNLY, FTH1P4, MRPS36P1, BHMT2, ZNF90, APOC2, TRAJ12, SNX10, PNPLA8
